Organism: Homo sapiens
Source: ChEA3 tissue library, innate immunity
Content: genes co-expressed with the factor in samples of this tissue

Co-expressed genes (300):
ZFP36, NR4A2, FOSB, TAMALIN, KLF10, KLF4, CSRNP1, PER1, JOSD1, NR4A1, NRARP, RGS1, ZNF331, CCNL1, OXCT2P1, MCL1, MKNK2, CHMP1B, HSPE1P26, AC104650.1, FBXW4P1, ATP5MC1P1, PRDX3P1, MNT, RELT,
PHACTR1, NDEL1, GZF1, FOSL2, CASQ1, SNAI1, CH507-42P11.8, RASSF5, RP11-253I19.4, ERMN, ENHO, PRMT2IP, RP11-9M16.3, RP11-271K11.1, GALR2, TENT4B, GNA13, RBM38, CXCR4, SIK1, CHMP4BP1, GPR183, RP13-228J13.8, KCNC3, CASP9,
CLK1, MS4A4E, RP1-99E18.2, AMPD2, SH2B3, MYO15B, JUNB, MYADM, ATXN7, RP13-228J13.6, CASKP1, TOB1, SLC4A3, RARA, HNRNPA1P49, TAGAP, LTB4R2, RGS17P1, NR4A3, CHRM4, RASGRP2, MYLIP, MSLN, MOAP1, CHD1,
PIGA, HMGN1P3, MIDN, RP11-427P5.3, KLF6, CNTF, ZBTB21, FOS, HIC1, MSL2, LDLRAD2, ZNF628, AC125232.1, ZNF800, ARL4C, USP32P3, KBTBD8, ID2, CFAP144P2, RHOXF1, TRMT6, MAP4K1, AREG, RP13-15M17.1, SYAP1,
KRT17P1, MTND4P15, C17orf107, NAF1, OXSR1, PABPN1L, RNF138, MICAL2, AIFM3, COL6A4P2, PDE2A, HBEGF, BORCS5, MAFF, SERTAD2, PLEKHG2, MTCO1P42, PURB, NBPF10, AKAP13, JMJD1C, GALNT3, ZBTB1, TAS1R1, SPOPL,
FLT3, RBM39, BICD1P1, EZR, MEF2D, DUSP1, IER2, TCEA3, RASD2, SIRAL2, ITPRIP, ZBTB43, RGL4, PLEKHM1P1, EIF2AK4, PRMT9, UPK3A, RP11-613F22.6, JMJD6, RASGEF1A, HSPE1P18, GADD45B, RP11-437B10.1, SIGLEC20P, MTND3P23,
NLRP3, TSPOAP1, GABARAPL1, FBXO33, RAB11FIP1, ELOCP19, PLCB2, STK17B, AC006195.2, YPEL5, KDM2A, RPL9P29, DNHD1, FEM1C, RPL32P1, CCDC88B, HLA-DPA2, SULF2, UVRAG, USP32P2, ATG2A, EEIG2, RAVER2, TNRC18P1, NFKBIZ,
DNAH1, AVPR2, LRRFIP1, RAP1GAP2, RP11-95I19.1, TES, MRPL37P1, DDIT3, TIPARP, PKD1P1, RCOR1, PTGER4, JUN, JUND, STX11, RP11-810P12.1, RALGDS, PDE4B, ZXDC, PDPK2P, SPNS3, VIPR1, RP11-18B3.3, FBXO41, RP1-229K20.5,
ARPC4-TTLL3, ZFC3H1, SMG1P2, CLEC12B, TTYH2, HERPUD1, ARID3B, C11orf21, TENT5C, HAPSTR1, RUNX2, NUP210, KRR1P1, RP11-290L1.4, LRRC70, REL, RP13-228J13.10, RP11-168J18.6, KRT8P41, SIRT1, IQSEC1, KDM6B, MTND4LP7, NFIL3, CAPN6,
MAML3, MTATP6P29, SPTY2D1, CAPN3, RP11-927P21.5, AC092881.1, KLHL15, NRROS, USP36, RP13-104F24.1, OTUD1, PRKCB, TLE3, TOP1MT, ZNF469, TLR3, SF1, UTF1, EIF2AK3, HOXA5, CELA2B, CDS1, HAVCR1, EOLA1, PRPS1P2,
HIC2, ADGRE5, TP53TG5, RTP5, CCDC188, TYK2, WDFY2, SGK1, GOLGA8H, KLF3P2, PRDM1, FBXW7, CYP2S1, AC018867.1, SRSF6, SH2B2, LTK, HLA-DPB2, NFATC2, ICOSLG, ZNF503, OTULIN, GARIN4, PTPRE, SEPTIN6,
LRP5L, MASP2, CYCSP52, KLF2, CBFA2T3, GPR160, ZNF791, SRP68P3, CHRAC1, PHGR1, HIP1, TATDN2P2, RBP5, MTCO3P29, RABGGTB, ZXDB, VDR, AP000347.2, MAP3K8, NBPF12, EP300, MPP7, ELF4, AKAP17A, CDC14A

Transcription factor: BHLHE40 (basic helix-loop-helix family member e40)
